Cytosolic DNA-sensing pathway
Danio rerio, FishEnrichr library KEGG 2019

Set type: genes taking part in a curated pathway

Genes (42):
polr3e, rigi, tbk1, polr2f, chuk, nfkbiab, ripk1l, polr1c, il6, ikbkg, sting1, polr2h, polr1d, pycard, nfkb1, polr3g, polr3glb, polr3d, ifnphi1, polr2l, irf3, irf7, il1b, ifnphi3, ikbkb,
polr3f, caspa, polr2eb, polr3k, polr3b, rela, nfkbiaa, polr3c, adar, mavs, ccl39.6, polr2k, ikbke, ripk3, polr3a, cgasa, polr3h
